Factor: Ints3 (integrator complex subunit 3)
Species: Mus musculus
Database: ChIP-Atlas target genes
Method: ChIP-seq peaks within 1 kb of the transcription start site, averaged over public experiments; at most 1,000 genes are listed

Genes ranked by mean peak score (1000):
Taf4, Kmt5b, Spg11, Dnajb5, Polr2a, Tango6, Taf6, Cnpy4, Poldip3, Ptpa, Crat, Ddx11, Tti2, Sergef, Mtr, Tm2d1, Gtf2a1, Mrps35, Prxl2c, Tjp2, Gtf3c6, BC107364, Sfi1, Kat6a, Grcc10,
Gcsh, Raver1, Cep43, Topors, Tzmp1, Rdm1, Txndc15, Zfp963, Rps27l, Arl2bp, Ist1, Slc9a1, Eapp, Bicd1, Mphosph9, Mtrfr, Zscan25, Taf12, Tcf4, Ebpl, Pnp, Rps29, Tmem87b, Auh, Adam19,
Mbtps1, Rcn2, Rbm15b, Aldh3a2, Abhd10, Hsf1, Bop1, Trir, Ccm2, Zfp978, Setd6, Cog6, Lman2l, Ubr3, Cdc42se2, Rrm2b, Cpm, Klhl36, Nt5c3b, Klhl10, Jtb, Mgat1, Chmp5, Bag1, H4f16,
Gnpat, Fsaf1, Errfi1, Fbxl21, Hddc2, Alyref2, Cdkn1a, Epc1, Clcc1, Opn3, Napepld, Zswim7, Ttc19, Vdac3, Ube2k, Smim14, Urgcp, Ulk2, Dexi, Ss18, Pole4, Insig1, Lin9, Tsnaxip1, Ranbp10,
Zfp868, Tbc1d20, Alg1, Polr2d, Ing1, Cers5, Dennd6a, Ccnq, Tpst1, Rsph3b, Atp1b2, Specc1, Pigf, Cript, Prpsap2, Angel1, Exoc6b, Fam53c, Ermp1, Zfp869, Sft2d3, Rbm33, Arhgap19, B4galt3, Gltp,
Trnau1ap, Scaper, Tcf25, Elp5, Ctdnep1, Jund, Cklf, Hjurp, A730008H23Rik, Stard7, Eci1, Pskh1, Ndufs2, Rnaset2b, Rnaset2a, 2300009A05Rik, Smurf2, Ninl, Tollip, Tnrc6c, Ccng1, Cpd, Mtmr7, Lipt2, Nus1,
Klf11, Phykpl, Tex14, Csrnp2, Capn7, Styx, Stard3nl, Fmc1, Dynlt2a2, Dynlt2a3, Arhgap29, Smg5, Zfp282, Fnta, Rsbn1l, Znrf1, Tvp23b, Rxylt1, Uqcrh, Lrrc41, Avl9, Rpap2, Glmn, Tcte3, Ermardl1,
Zfp119b, Zfp958, Tubgcp3, Abcd4, Mtmr10, Cars2, Tmx3, Dnajb1, Rab11fip2, Atp6v0a1, Kiz, Qtrt1, Pik3r3, Naxe, Hdhd5, Zfp873, Swap70, Sugp1, Mau2, AU041133, Phkb, Itfg1, Slc12a4, Ppp2r1b, Rufy1,
Grhl1, Commd8, Pdhx, Apip, Mcph1, Oxsm, Ngly1, Paip2b, Prdm2, Chrac1, Coprs, Farsa, Bcl2l13, Rc3h2, Acat2, Arid5a, Dlc1, Fnip1, Poli, Selenot, 9530068E07Rik, Atg16l2, Ppp1r12b, Myo9b, Haus8,
Tm2d3, Pkd1, Ncaph2, Lmf2, Klhl21, Sh3rf1, Rapgef6, Grpel2, Glul, Dhps, 2510002D24Rik, Bltp3b, Pkn1, Aunip, Rmi2, Asah1, Mpdu1, H3c7, H2bc9, Trim23, Trappc13, Shld3, Sltm, Ninj1, Ccdc88a,
Akip1, Phf21a, Kif20a, Brd8, Dnajc25, Arrdc2, Gadd45gip1, Colgalt1, Mtif2, Ube3b, Kctd10, Fanca, Cdk12, Ppp1r12a, E4f1, Hmox1, Luzp1, Ermardl2, Pcyox1, Srd5a3, Mpc2, Dcaf6, Dgkd, Pld6, Mylip,
Hif3a, Srsf7, Appl1, Cenpt, Bola3, Ckap2, Caprin2, Ogfod1, Nudt21, H3c6, Extl3, Mettl22, Miso1, Impdh2, Zfp1, Clcn3, Ypel1, Ttc17, Prdx1, Pard3, Tcf15, Dennd1a, Maml1, Fam53a, Tmem134,
Aip, Ctcf, Vps4a, Degs1, Scarb1, Amacr, Btbd6, Pole2, Snrpa, BC024978, Klf7, Cep85, Upf3a, Pank1, Mthfd2, Casc3, Gfpt1, Tmem243, Eif2ak4, Camsap3, Akap10, Nt5m, Gorasp2, Gfpt2, Tmem175,
Gak, Cep250, Usp47, Smad1, Slc25a32, Dcaf13, Fam204a, Heatr6, Zfp341, Dck, Guk1, Pyurf, Ddit4, Sox1, Vps36, Rab22a, Endog, Txn1, Oip5, Nusap1, Dnm1l, Relt, Exoc2, Tlcd5, Tent4b,
Bcas2, Larp1, Flywch1, Uqcrb, Ramacl, Zdhhc13, Lrba, Hmgn1, Slain2, Leprot, Zfp213, Rnf34, Kansl1, Tdp1, Efcab11, Spr, Mrpl12, Rasa2, Irf1, Atp1b3, Acer3, Npm1, Sgo1, H4c14, Eef1ece2,
Eef1akmt4, Alg3, Tmod3, Tob1, Pcif1, Map3k3, Ndufa2, Mrnip, Ik, Polb, Eif5, Acsl1, Rasa3, Gm33989, Fech, Uspl1, Gnai2, Mkrn2, Fus, Snrpd3, Gucd1, Cyth2, Ptpdc1, Mtmr2, Haus4,
Gadd45a, Acy3, Slc25a4, Snn, Notch2, Clk4, BC049762, Odad4, Cacna1a, Myh10, Drc8, Nae1, Ca7, Sin3b, Trp53inp2, Tubgcp5, Pnpla8, 2310009B15Rik, Hint3, Cdc23, 1600014C10Rik, Surf6, Zfp568, Col18a1, Kctd18,
Zkscan17, Map2k1, Hnrnph1, Sec61a2, Rp9, Agps, Myo1d, Ap1g1, Angptl4, Dtd2, Bax, Tpcn1, Drc10, Ubtd2, Fastk, Ttll12, Zfp319, Zc3hav1l, Usb1, Cyth3, Brd3, Apc, Rdh14, Dhx30, Ppp1r2,
Phospho1, Mrps24, Ptpn2, Gtpbp1, Bcam, Tubb4b, Abl2, Rcl1, Gopc, Tmem80, Glg1, Deaf1, Chst8, Sde2, Tex19.1, Trub1, Kdg4, Sgf29, 3110040N11Rik, Cep295, Lrch3, Ccdc15, Dusp28, Sugp2, Armc6,
Ccnj, Smoc1, Ndufaf5, Esf1, Sac3d1, Zfp433, Gm32687, Ints14, Akap13, Rnf170, Hook3, Dnajc1, Edem1, Timm44, Mpg, Cfap97, Aars2, Thap7, Zmynd19, Agl, Rab33b, Nenf, Lpcat4, Rab3gap1, Plekhh2,
Zfp1006, Slc18a1, Atp6v1b2, Rbm38, Slc31a1, Fkbp15, Zfp781a, Spg21, Dmxl1, Nipa2, Mrps28, Prrc2a, Asb7, 9130401M01Rik, Ubn2, Kif5b, Zc3h6, Lyrm2, Gpr19, Nprl3, Mrpl9, Glce, Zfp518b, Spg7, Rnf115,
Polr3c, 1700066M21Rik, Zfp866, Otud4, Klhl26, H4c3, Txndc11, Dctpp1, Tor1a, Slc20a1, Ndufa6, Pstk, Idua, Dgkq, Dera, Chd2, Cfap20dc, Rtkn2, Itsn2, Ppfibp1, Dzip1l, Calr, H2bc21, H2ac21, H2ac20,
Trak2, Slc16a10, Ralgapa2, Fndc3b, Aff4, Zfp119a, Map2k2, Phactr4, H4c18, Ppp1r8, Hhex, Pgap6, Ctsb, Pdcl, H2ac25, Ccdc69, Rnd1, Chd1l, Crlf3, Cep78, Taf13, Atp11b, Hmgn2, Setdb2, Plpp1,
Gm45935, Cab39l, Ppcdc, Phlpp2, Saysd1, Hmgb2, Cisd2, Net1, Canx, Cul5, Dnaja1, Btbd10, Ube2d3, Nup188, Kif18b, Dolk, Saxo6, Zfand1, H3c15, H3c14, H2ac19, H2ac18, Gls, Zfand6, Tmem131l,
Pithd1, Map2k4, Rab11fip3, Dynlt1b, Abraxas1, Mpzl1, Kctd9, Cdca2, Surf4, Stkld1, Eef1akmt2, Prmt7, Washc2, Cdan1, Rnf103, Stap2, Mpnd, Trp53inp1, Vma12, Sgce, Poldip2, Peg10, Lsm14a, Cystm1, Thg1l,
Afg2a, Nudt6, Arl15, Rasa1, Calm1, Mrpl21, Ighmbp2, Trmo, Mmp15, Arc, Zfp998, Impa2, Ost4, Arrdc4, Zfp617, Prmt9, Nrarp, Ddx59, Zfand3, Sack1g, Kpna4, Tmem217, Tbc1d22b, Fam117a, Stk40,
Tuba1a, Slc72a1, Eef1akmt1, Tsku, Klf6, Anapc5, Rprd2, Csgalnact2, Cenpw, Fbxo3, Xtbd1, 4931422A03Rik, Vps8, St3gal3, Letm2, Btbd8, Acer2, Malsu1, Gosr1, Ubxn7, Sap18b, Sap18, Nucb1, Nsun4, Napa,
Slc22a21, Zfp639, Tfrc, Gm13285, Isy1, Sdha, Mfap3, Gk5, Fam114a2, Ccdc127, Kcnt2, Fpgs, Rnmt, Insig2, Mims1, Crot, Taf4b, Ptpmt1, Letm1, Dcaf15, Atp10d, Zfp991, Prdx3, Ddhd2, Ppp3cb,
Strn4, Fkrp, Arhgef4, Kat8, Arrdc1, Agfg1, Shld2, Mia3, Glud1, Blmh, Mia2, Tlk2, Otub1, Ing2, Rab8a, Hnrnpr, Zfp959, Uxt, Ubxn2b, Cdr2l, Zfp346, Pafah1b1, Ppa1, Uimc1, Vezt,
Smarca5, Fgd6, Ugdh, Nabp1, Scoc, Zfp82, Vcl, Senp8, Myo9a, Slc2a1, Mtg1, Tmem170b, Usp53, Ptprk, Plscr1, Zfp964, Strada, Hps3, Cds2, Cnnm3, Esyt2, Zfp574, Sav1, Plekhm1, Raf1,
Ccnf, Lyrm4, Fars2, Kctd20, Drap1, AI837181, Tpgs2, AW554918, Cyb5r4, Slc39a11, Cog1, Dux, Alg8, Tecpr2, Cinp, Siva1, Nop58, Ube2m, Pdf, Zdhhc2, Pias1, Adam10, Ncoa7, Fgf4, Rsbn1,
Zfc3h1, Thap2, Sanbr, Zfand4, Trappc6b, Chmp4c, Marcksl1, H2bc12, H2ac12, Tor1b, Stmn1, Rabggta, Mpv17l, Dusp11, Coq9, Ciapin1, Acot7, Gemin5, Tagap1, Sucla2, Rock2, Azin1, Psmd5, Usp34, Hnrnpab,
Dtd1, Ubtd1, Mms19, Mgst3, Esco1, Ergic2, Ddx5, Cep95, Garem1, Plpbp, H3f3a, Cltc, Stimate, Gca, Gpam, Osgep, Hibadh, Apex1, Tut4, Dipk1a, Dgat1, Cep15, Exosc10, Slc9d1, Dcun1d2,
Mppe1, Ywhaq, Mob1a, Tssk6, Ndufa13, Faim, Uros, Bccip, Usp40, Herc2, Mrps7, Gga3, Kansl1l, Ccni, Bloc1s2, 2010109A12Rik, H3c13, H2bc18, Foxh1, Atf7ip2, Arhgap35, Prepl, Camkmt, Cul3, Nudcd1,
Eny2, Polk, Crls1, Cert1, Jpt2, D2hgdh, Als2, Zfp996, Bltp2, Sec61b, Alg2, 2410002F23Rik, Ociad1, Nubp1, Luc7l, Itgb1, Pcbd2, Bend4, Acyp2, Dhx8, Tmem192, Polr3d, Exoc5, Dpysl2, Ap5m1,
Ttll5, Erg28, Tbc1d8, Ska3, Pyroxd2, Phlda3, Mrpl57, Atxn7l2, Anapc1, Mprip, Itgav, Cnot2, Pomgnt1, Rft1, Wdr4, Fam227b, Dtwd1, Thap1, Utp14b, Taf5, Epha7, Acsl3, Atp23, Nob1, Ksr1,
Tube1, Kbtbd8, Fam229b, Taok1, Marchf2, Vac14, Uxs1, Nde1, Trappc2l, Galns, Cadm1, Ranbp3, Polg2, Leprotl1, Tgfbr1, Tbc1d10a, Cnot8, Prcd, Tmem97, Ccnb2, Phf10, Entpd5, Bbof1, Tasor, Slc26a6,
Nrbp1, Prkdc, Mcm4, Lsm1, Bag4, Me2, Dohh, Agbl5, Klhl8, Ubiad1, Hif1an, Tmem179b, Xpr1, Dlat, Zswim3, Trip4, Ppp2r5d, Mat2a, Lrp1, Acot8, Scaf8, Ipp, Actb, Zfp397, Xxylt1,
Rhbdd2, Ctsl, Jmjd7, Btaf1, Tab1, Asrgl1, Dctd, Mtarc2, Galt, Cldn12, Sptbn1, Hagh, Fahd1, Cd2ap, Zyg11b, Atp1a1, Hebp1, Trp53bp2, Fbxw10, Ift54, Socs1, Ostm1, Slbp, Gm2a, Uba6,
Nfyc, Armc8, Tmem132a, Hectd4, Gpt2, Tars3, Prmt5, Ehbp1, Ankrd28, Adss1, Kcnk5, Osgin2, Slc5a6, Cemip2, Atraid, Zdhhc17, Rpl36al, Mgat2, Fkbp3, Pcmtd1, Txnip, Dr1, Cd320, Sptan1, Pxmp2
